# PMC5364060-NIHMS808256-supplement-supp table1.xlsx-ES Pathway Up - Genes-Estrogen Response Late

Organism: Homo sapiens
Source: Enrichr library Rummagene signatures
Set type: gene sets mined from supplementary tables of open-access papers
Resource: https://rummagene.com/

Labelled up (56):
ABHD2, ADD3, AFF1, AGR2, ASS1, BTG3, CA12, CDC6, CELSR2, CKB, DCXR, DHCR7, DLG5, DUSP2, ELOVL5, EMP2, ETFB, FKBP5, FLNB, FRK, GALE, GFUS, GINS2, HMGCS2, HOMER2,
HSPA4L, IDH2, IMPA2, KIF20A, KRT19, MAPK13, NCOR2, NHERF1, NXT1, OLFM1, OVOL2, PKP3, PRKAR2B, PTGES, PTPN6, RABEP1, RNASEH2A, S100A9, SFN, SLC29A1, SLC2A8, SOX3, ST14, STIL, TFAP2C,
TH, TOB1, TPBG, UGDH, UNC13B, XRCC3

Study: PMC5364060
